GO term: eye morphogenesis
Species: Xenopus tropicalis
Database: Gene Ontology annotations
Description: The process in which the anatomical structures of the eye are generated and organized.
Identifier: GO:0048592
Parent terms: is a sensory organ morphogenesis; part of eye development
Child terms with annotated genes: eye photoreceptor cell differentiation (11); embryonic eye morphogenesis (3); camera-type eye morphogenesis (16)
Aspect: biological process
Evidence codes: IEA electronic annotation

Genes annotated directly (3):
- celsr2 (cadherin EGF LAG seven-pass G-type receptor 2): acts upstream of or within, IEA
- dll1 (delta-like 1): acts upstream of or within, IEA
- notch4 (notch 4): acts upstream of or within, IEA

Further genes annotated to more specific terms (24):
- dzank1 (double zinc ribbon and ankyrin repeat domains 1)
- prox1 (prospero homeobox 1)
- rs1 (retinoschisin 1)
- sox12 (SRY-box 12)
- rpgrip1l (RPGRIP1-like)
- rpgrip1 (RPGR interacting protein 1)
- shroom2 (shroom family member 2)
- nkd1 (naked cuticle homolog 1)
- prom1 (prominin 1)
- agtpbp1 (ATP/GTP binding carboxypeptidase 1)
- ppp2r3a (protein phosphatase 2 regulatory subunit B''alpha)
- poc5 (POC5 centriolar protein)
- sox4 (SRY-box 4)
- ush1c (USH1 protein network component harmonin)
- rdh13 (retinol dehydrogenase 13 (all-trans/9-cis))
- mfap2 (microfibril associated protein 2)
- tdrd7 (tudor domain containing 7)
- crx (cone-rod homeobox)
- sox11 (SRY-box 11)
- mfap5 (microfibril associated protein 5)
- phactr4 (phosphatase and actin regulator 4)
- ift122 (intraflagellar transport 122)
- reep6 (receptor accessory protein 6)
- xirp1 (xin actin binding repeat containing 1)
